GO0034618 arginine binding
Homo sapiens, miEAA, miRWalk GO mature

microRNAs (10):
- hsa-miR-100-5p
- hsa-miR-155-5p
- hsa-miR-16-5p
- hsa-miR-26a-5p
- hsa-miR-324-5p
- hsa-miR-331-3p
- hsa-miR-335-5p
- hsa-miR-877-3p
- hsa-miR-92a-3p
- hsa-miR-99a-5p
